Curated Gene Ontology annotations of one organism
Evidence codes: ISS sequence or structural similarity

chromosome (cellular component, GO:0005694)
- C0HJQ3 (Histone H2A): located in, ISS

nucleus (cellular component, GO:0005634)
- C0HJQ3: located in, ISS

Organism: Acipenser gueldenstaedtii
